GO term: replication fork reversal
Species: Arabidopsis thaliana
Database: Gene Ontology annotations
Description: Replication fork processing that involves the unwinding of blocked forks to form four-stranded structures resembling Holliday junctions, which are subsequently resolved.
Identifier: GO:0071932
Parent terms: is a replication fork processing
Aspect: biological process
Evidence codes: IBA biological aspect of ancestor

Genes annotated directly (3):
- emb2411 (DNA replication helicase): involved in, IBA
- CHR18 (chromatin remodeling factor18): involved in, IBA
- AT5G07810 (SNF2 domain-containing protein / helicase domain-containing protein / HNH endonuclease domain-containing protein): involved in, IBA
